superoxide dismutase copper chaperone activity
Aspergillus nidulans FGSC A4, Gene Ontology annotations

A copper chaperone activity that specifically delivers copper to the Cu-Zn superoxide dismutase, to activate superoxide dismutase activity.

Identifier: GO:0016532
Synonyms: superoxide dismutase copper carrier activity
Parent terms: is a copper chaperone activity
Aspect: molecular function
Evidence codes: IBA biological aspect of ancestor

Genes annotated directly (1):
- ANIA_06045 (copper chaperone CCS1): enables, IBA
